negative regulation of cytoplasmic mRNA processing body assembly
Homo sapiens, Gene Ontology annotations

Any process that decreases the rate, frequency, or extent of the aggregation, arrangement and bonding together of proteins and RNA molecules to form a cytoplasmic mRNA processing body.

Identifier: GO:0010607
Parent terms: is a regulation of cytoplasmic mRNA processing body assembly; is a negative regulation of organelle assembly
Regulates: negatively regulates P-body assembly
Aspect: biological process
Evidence codes: IDA direct assay

Genes annotated directly (1):
- NBDY (negative regulator of P-body association): involved in, IDA PMID:27918561
